GO term: secondary branching, open tracheal system
Species: Drosophila melanogaster
Database: Gene Ontology annotations
Description: Sprouting of secondary branches in an open tracheal system. These form from the tips of primary branches and are formed by individual cells that roll up into unicellular tubes. An example of this is found in Drosophila melanogaster.
Identifier: GO:0007429
Synonyms: secondary tracheal branching
Parent terms: is a branching involved in open tracheal system development
Aspect: biological process
Evidence codes: IGI genetic interaction; IMP mutant phenotype

Genes annotated directly (5):
- btl (breathless): involved in, IMP PMID:8625828; IMP PMID:8918892
- Spn43Aa (Serpin 43Aa): involved in, IMP PMID:39019933
- CG14933 (uncharacterized protein): involved in, IMP PMID:39019933
- pnt (pointed): involved in, IMP PMID:12015974
- bnl (branchless): involved in, IMP PMID:8978613; IGI with bnl PMID:9458049
